CSNK1A1 (casein kinase 1 alpha 1)
Homo sapiens, KEA3, PIPs library

Content: binding partners predicted by PIPs

Interacting proteins (7):
- ARHGAP12 (Rho GTPase activating protein 12)
- DVL3 (dishevelled segment polarity protein 3)
- SEC23A (SEC23 homolog A, COPII component)
- JUP (junction plakoglobin)
- GRPEL2 (GrpE like 2, mitochondrial)
- CSNK1D (casein kinase 1 delta)
- NACA (nascent polypeptide associated complex subunit alpha)
